Transcription factor: ESX1 (ESX homeobox 1)
Species: Homo sapiens
Database: ChEA3 tissue library, retina
Content: genes co-expressed with the factor in samples of this tissue

Co-expressed genes (300):
RP11-12L8.2, NECAB2, RP11-573C10.1, CRYGFP, SLC7A3, RPS23P3, IGLV7-46, SHD, TMSB15A, RP11-451H23.2, TEKT1, PCDH19, WBP2P1, EIF4EBP2P1, OLIG2, DNMT3B, RPL31P54, GPR173, FOXN4, MUM1, MLN, RP11-385J1.3, LPAR2, NES, RP11-52B19.8,
GDPD2, NPIPP1, GDAP1L1, RP11-486O13.5, RP11-517B11.6, CCDC188, CIMIP1, LUC7L, ATAT1, LCE2B, PREX1, FXYD6, BNIP3P9, MAGEA8, NXF2B, MARCKSL1, ING4, MAGED4B, SBK1, CATSPER4, CACNG4, TUBA1A, CDH20, AP002530.2, STMN1,
RBM4B, CENPV, MEX3A, NSG2, IGLVIV-64, USP43, LYSMD4, MACROH2A2, HEYL, ARK2C, ZACN, RP11-798K23.5, KRT17P4, NCAN, TMEM121B, CADM3, CDK3, NCOA5, HMGB3, ARHGAP33, NNAT, CUX2, PABPN1, DNAI2, MRPL9P1,
CCNA1, CDK5RAP3, SLC2A13P1, HNRNPA1, CLEC18B, CXCR4, YPEL1, CPXM1, GTF2IP4, STMN4, FYN, RP11-114M1.3, HMGN2P15, SOX2, GDPD3, ZNF133, LRRN3, ZNF266, CPNE4, DTX4, STMN2, RP11-521P1.1, TAC1, TMEM35A, PJA1,
IP6K2, LGI4, OR1AC1P, TEX14BP, RSL24D1P8, RBM17, POU2F2, ADAM11, CCER2, NOVA2, RIBC2, SEZ6L, ATP6V1B1, UQCRHP4, CNIH2, AIF1L, NIFKP6, CLEC4G, ZHX2, HRC, CYP4F25P, ZCCHC12, SHISA7, OR8B10P, METTL3,
SMARCE1, NANOS2, RBM5, RP11-96L14.8, PBX2, HCRT, TRO, PARP6, MSL1, TLE6, FATE1, CBLN2, TMSB15B, ASCL1, NXF4, ZIC2, DRP2, VSTM2B, MAGED4, HNRNPUL2, ZIC3, MPO, ZDHHC8BP, RNF10P1, EOMES,
UBTF, NDUFA5P8, MPPED1, DLG3, ZNF337, BNIP3P18, CBX2, BARHL2, RHBDL3, SEPTIN3, ISLR2, NUDT11, RTL5, SLC7A10, LOC102724594, CDRT15P2, ZBTB12, NKAIN1, NXF1, CCDC34, RP11-197B12.1, ZNF528, NCAM1, ZNF300, EFNB3,
CRABP1, NALF2, SORCS1, PIP4K2B, MAGEE2, RPL4, ZSCAN9, GNG2, MTERF2, RIMS3, IGLON5, FNDC5, VANGL2, FEZF2, REEP1, KCNQ2, ELAVL3, PLCG1, CPSF7, AC007557.5, CLK2, VSX2, DDX17, PARP2, SMIM18,
ZNF821, EFS, RPL39P, RRP7BP, RP11-673C5.1, PKIA, SEPTIN6, ZFTA, RPAIN, PSD2, MVB12B, CZIB, RP5-981L23.2, POGZ, GAPDHP37, PATZ1, CTD-3018O17.5, FABP7, ZMAT1, HTATSF1, ZNF135, OR5AK3P, CELF5, RBMX, NR2E1,
ZCCHC18, MYB, GTF2IP1, ZNF33CP, PHC1, PTPRO, LUC7L3, ZIK1, ACTL6B, ZNF521, DGCR8, DSCAM, TMTC2, FAR2P2, RND2, ZKSCAN2, ABCD4, PNN, VASH2, KIAA0408, TRIM67, RBFOX2, THOC1, PI4KAP2, STX16-NPEPL1,
DDX39B, ZC4H2, FXYD6-FXYD2, HNRNPA1L2, ASXL3, H2BW2, SMARCD1, WDR48, PRRT2, KIZ, FGFBP3, KIAA0753, SEMA6A, KCNE5, SRSF5, ADAMTS18, H3P6, NINL, ZFP36L2, LRRTM2, FBN3, FKBP1B, CRYGEP, CASTOR3P, SLC25A14,
TFAP2B, ZSWIM5, HNRNPA2B1, CLK1, AP001331.1, CDC16, HNRNPA0, DACH2, ZNF711, WDR19, DNALI1, FXYD7, SHF, ABAT, ADAM1A, RPS3A, PTMA, PLPPR3, TMEM178A, LL0XNC01-240C2.1, RP11-12P19.2, NASP, NWD2, AC009963.3, RPS29P25
